LOPERAMIDE
Homo sapiens, Harmonizome dataset DGIdb Drug Targets 2026

A synthetic piperidine derivative, effective against diarrhoea resulting from gastroenteritis or inflammatory bowel disease. (Chemical Entities of Biological Interest Ontology, CHEBI_6532)

Link: https://dgidb.org/results?searchType=drug&searchTerms=LOPERAMIDE
Set type: drug
Association: protein-drug associations by data aggregation and curation
Measurement: association by data aggregation

Genes (9):
TEK, OPRM1, TSHR, OPRD1, MTOR, CYP3A4, TP53, CYP2D6, AR
